YAP1 (Yes1 associated transcriptional regulator) (part 6 of 6)
Homo sapiens, GTRD 20.06

Method: at least one ChIP-seq meta-cluster of the factor in the promoter, -1000 to +100 bp from the transcription start site

Bound genes, continued:
NRM, RPS13P1, AC015802.4, ACACA, SMAD4, CAPN5, FBLN5, ENSG00000188223, SHQ1, H3C9P, RPL22L1, ANKRD35, PARVA, C4orf36, TMEM263, FOXRED2, AL807752.3, CD101-AS1, CFAP96, ENSG00000273812, TASOR2, RGS10, UBAP1, TPGS2, AL354984.1,
LSM8, HDAC3, NVL, IFT74-AS1, ID2, SNHG4, ZNF691-DT, TOB1, TUBG1, LYRM9, PPM1J, DDX24, SHBG, RIPK1, PTAFR, NBEAL1, ENSG00000259066, AC010768.2, MGAT1, ENSG00000280987, JKAMP, ENSG00000235200, ENSG00000203709, SLC37A2, FAM13C,
PHLDA3, DGKD, FRMD5, COG3, GATA2, CDKN1B, DMTF1, PSMD4, ARMC8, ZNF277, GGT5, USP20, AEN, TBC1D8-AS1, RAD17, TPD52L1, DPAGT1, TMEM167B, POLR2G, GTF2A1-AS1, PTP4A1, S100A11, JOSD2, CCN3, RGS8,
SNAPC1, TRBV30, ATP1A1-AS1, NDUFAF5, C1GALT1C1L, CHMP2A, ME2, KLHL20, LINC00629, ELMO3, TNS2-AS1, ATP5MFP1, ENSG00000276784, B3GALT5, ATXN2, POMGNT2, KBTBD11-OT1, NUDT1, GLUL, PMP22, FAM114A2, NDC80, APOD, SLC52A3, NEK1,
TRIM47, RAB24, AC112220.2, PLCL1, PPFIA4, MIR3926-2, VCL, AC011840.2, ZNF688, E4F1, ENSG00000268364, GEMIN8, RPL30P1, SLC25A35, SP3, AMPD3, ENSG00000272145, LOC100130861, KCNJ13, AL354811.1, ZMYND19, NEXN-AS1, CHST12, TMTC4, AC006213.2,
GSTZ1, TRMT11, MACC1-OT1, ENSG00000233868, ENSG00000236894, LINC02159, ENSG00000278952, BEST3, ENSG00000260123, TNFSF4, ALG9, CALCOCO2, PLGRKT, SPART, RPS18, IGLV9-49, WARS2, CPEB4, TWNK, EIF4A2, LOC124905134, ENSG00000198658, ETV6, C1orf122, HEMK2,
SETD1A, LCE3D, ENSG00000283619, TMOD1, NPL, RAD1, ENSG00000241532, ASB6, PLD1, NCOR1, RPL9P25, SLC30A10, PRRC2B, ENSG00000231648, CSTF3, COXFA4, SCMH1-DT, NAPEPLD, DPH2, LOC101929566, NAXE, CCND3, KCNJ3, ARL6IP6, KLK10,
LINC02709, DLD, PBX3, AC126763.1, WDR83OS, AMPD1, HPSE, CD46, NFKB2, TRMO, CFL1, RAB29, ENTPD2, AC093484.4, AMZ2, P3H3, ZNF232-AS1, RAPGEF6, PIERCE1, IMMP1L, TMEM53, ENSG00000273433, MMAB, ADRM1, ATP5MG,
KHK, LRRC63, GABRE, ENSG00000214111, FAM204A, ENSG00000270876, LPIN2, MYO19, PKIB, SFT2D2, POMK, GHR, ENSG00000273596, IQANK1, TAF6, SNORA36B, ARL6IP4, CTNND1, TES, ENSG00000269590, BZW1-AS1, PDP1, XPOTP1, ABHD18, PLA2G12A,
ENSG00000256377, ENSG00000234569, GPT2, EMP1, LINC01547, CTTNBP2NL, INPP5J, OCIAD1, AC024559.1, OPHN1, IFT43, SMIM10L2B, CEP83, AK1, MIR548AL, DOCK9, HYKK, IER3IP1, SLC9A8, SH2D6, PLD5, CLSPN, AC140725.1, ULK3, ARCN1,
DSCR9, USP31, PGGT1B, THADA, AC108751.4, OR2G3, DNMT3A, TLK1, SH3YL1, GNAL, ERMP1, ZNF860, ACCS, CREB1, COXFA4L3, CBLB, FBXO38, SUGT1P3, PARK7, CEP57, MIR648, SLC12A8, ENSG00000116957, PHYKPL, ENSG00000228404,
DIP2B, NELFB, PET117, ENSG00000282836, ALDH5A1, TRIM11-AS1, ENSG00000257847, TSPO, ZNF232, RBM12, LRRC1, ZNF341-AS1, LINC-PINT, ENSG00000280365, CREB3, HES4, BRAT1, ENSG00000232896, SNORA21, MSH2, NR1H3, CCL15, BHLHA15, NEMF, PET100,
SP140L, ENSG00000145979, RBP4, ACP1, EYA1, IKZF1, SCG2, LRRFIP2, CASD1, ANKRD44, LMOD1, HCG27, ZNF185, ENSG00000267737, CD58, NBPF11, SPATS2L, ENSG00000186854, UBA6, RRP12, HMGXB3, CAPG, COPS2, TRAF3IP2, ZNF175,
RANBP3, CDIPT, ENSG00000254286, ENSG00000237879, ZMYND11, JPH1, PABPC1, AC013724.1, SLC22A5, NCAPD3, DVL2, PARM1, ENSG00000258790, SYN3, BRD3OS, SNF8, AC116021.1, C10orf88B, MTCH1, DENND1B, RANBP6, ENSG00000270896, TXNRD1-AS1, ENSG00000213344, FER1L6-AS1,
LRRC8C-DT, ENSG00000235674, SNORA13, CENPE, SLC25A30, RPL35, ENTPD5, IKBIP, RAD21-AS1, AC025031.4, RN7SL735P, TBC1D25, EVX1, SGMS1, TIMP4, PEX13, HUS1, AP003419.3, RDH14, IPO11, B3GAT1, MRPL53, ARMC10, LARS1, RN7SL371P,
HDAC9, AL512288.1, NLRP14, AC087623.2, ZNF684, CTTN, LRRC8D, IMPA2, CLUH, SPINK5, C13orf46, H2AC13, ANXA5, SLC35B4, AL137802.2, AC021549.1, SLC33A1, MIMS1, DNAH2, STARD9, ATL3, PDIK1L, TRNAU1AP, OTUD6B, CPSF2,
EPHA3, ENSG00000267764, ENSG00000178636, FKBP11, SIAH1, STARD3NL, PRKG1, NDST2, CHMP1A, FAT1, ARFGEF1-DT, MAP3K7, ZNF629, GCA, CDC5L, ENSG00000276141, CLIP3, LINC01250, FZD3, DLL1, MAGED1, NECAP1, RPL6, ALPP, RAD21,
NOAZFP, TMTC3, LRBA, SRSF3, HMCES, ANKMY2, IDI2-AS1, ENSG00000267402, SUN3, B4GALT3, ENSG00000229367, TMEM203, DYNC1I2, RPL11, INSL4, POLR1F, WRNIP1, MSH6, RNF180, GPR85, ALAD, MRPL27, DYNLL2, CPPED1, KAZN,
MEIOC, BX255925.1, FBXO24, LOC101929408, SWI5, ZNF490, AC025539.1, FAM20B, AC025442.1, TPRKB, AP001437.1, NPHP1, TMEM140, OAZ3, AKR1D1, MLKL, PPM1D, SLC71A3P, CEP295, MT-ND4, BSDC1, MARCHF8, GFPT2, ADCY10P1, KPNA3,
XIST, RPS17P6, IGFBP7, MIA2, MTUS2, CCT2, PLIN2, PMPCB, AC139493.2, ENSG00000254271, ZNF580, NAA15, UBE3B, ENSG00000279691, LINC01623, OCEL1, SAR1B, HILPDA, KDM4A, NLRP1, MGAT5B, NKILA, BROX, PAWRP1, RNF14,
MIR4520-2, SRRM3, RNF215, ENSG00000225511, SLC12A2, SAP30-DT, OR2V2, PCID2, RNPC3, PYCR1, RNU6-433P, SEMA4A, CNTNAP5, SLC38A12, KLHL11, ANKRD20A5P, STK4-DT, AC121338.1, ENSG00000258689, ARFGEF1, SAYSD1, XIAP, NTMT2, RBM27-POU4F3, TIGD3,
ENSG00000225807, ENSG00000265818, BX284668.6, TGFBR3, LINC00857, AP001363.2, DGCR6L, ENSG00000256591, HIGD1A, SVEP1, NKIRAS2, FAM161B, RAB33B, FAM86EP, HEXA, LINC01235, ENSG00000280916, BTBD3, AL133396.2, ATP6V1H, PPP5D1P, FAS, DYRK3, HNRNPUL1, IGFL4,
LMNB1-DT, TSTD3, MTND2P7, ENSG00000225864, AC025752.1, MUS81, MEX3B, AL512625.2, ENSG00000234695, SLC36A4, CBL, UGDH-AS1, AKNA, COA7, SP140, JAM2, RN7SL1, NACA4P, KRT16, MIX23, RC3H1-DT, RPS10P21, BRD8, LINC02596, PFN4,
PLEKHG4B, IDH3G, ARMC5, PPAN-P2RY11, TMEM143, SH2D4A, TBX3, PRSS16, RALGAPA1, DSE, ENSG00000276528, LOC124901619, SYNGAP1, POGLUT3, MDH1B, FADS2, AC108134.2, ZEB1, MTMR9LP, TRA2A, PANK1-AS1, RMP24, LZTS3, CCNB2, ENSG00000235121,
TPP1, B3GALT5-AS1, TRIP10, LINC03011, FAM217B, ENSG00000273299, ARHGEF17-AS1, EIF2AK3-DT, ZNF229, ENSG00000262322, ZBTB14, CADM1, CORO2B, RNF11, MPI, SLC4A8, RAB14, SFMBT1, MRFAP1L1, PTGER2, STAT3, CENPA, MIR4435-2HG, ENSG00000226048, ASB8,
KRTAP13-4, ENSG00000272752, MRPL18, KLHL7, GNG5, RNF222, TMEM123, CYFIP1, AL096869.3, FBN2, CEP192P1, CREM, ENSG00000258186, ZNF562, ENSG00000213028, GCOM1, LRIG1, ENSG00000159216, ZNF706, GAS2L1, PRPF31, ILDR1, KCNJ6, LTAP1, ZNF460-AS1,
ZNF862, ENSG00000270354, RNA5SP222, POLR1C, AC096649.1, ZFYVE19, LOC101928053, RPL37A, AL121761.1, PLEKHG7, CHMP4B, USP10, AUP1, KCNQ1, TBC1D13, CFAP54, TXNDC12, ENSG00000280163, UBE2L6, XAB2, COX4I1, PTGS2, ENSG00000236208, SLC16A7, ENSG00000228322,
ENSG00000260081, FUT1, SH2D5, LINC01563, ENSG00000272269, MIR3199-2, ENSG00000230457, AC106791.2, ENSG00000255339, TTC23, SRSF1, AC091962.1, MRPL47, LHFPL5, SDCBP, SPECC1, HACL2, ENSG00000257327, TRIM68, LOC100129616, RAB22A, DCAF11, GAN, NUP133, APH1A,
PYM1, RNU6-946P, ENSG00000254170, GPRIN3, PINK1, AC073263.2, CXXC5, RPL35P10, ZNF100, LOC105370941, DSTN, DYNLT2, GLDC, ABCA7, HSPB2-C11orf52, SCTR-AS1, MOCOS, PLEKHF2, CARMIL1, CLEC16A, LINC01730, FOXF1, FIBP, COMMD1, SAR1A,
GEMIN7, RABGAP1L, KARS1, ENSG00000256004, ADGRF1, DAPK3, TIMM50, PKP2, DCTPP1, RBMS3-AS2, CHD4, STX7, FUBP1, RASL11A, TEX9, FCSK, NUB1, ENSG00000256206, LMNTD2, LINC01093, RBM7, LINC03036, TSPYL2, ZNF318, ARB2A,
TEX22, LIX1L-AS1, CADM2, ENSG00000260342, CANT1, ENSG00000254456, SMAD5, ERN2, MOB3B, NICOL1, DPF3, ENSG00000226036, SKIL, RNU7-74P, AP5S1, CNOT9, RPRD2, MON2, AKAP13, JMJD1C, H4C16, MIR3659HG, LYRM1, SNX27, STRN3,
SPRY4, TUBA4A, HEATR5A, MIR574, CLPB, UGGT1, SCAP, H2AC20, GOLGA5, NOL8, BAP1, RPN1, TINF2, ACTR3, CRLS1, POLN, DRC3, B9D2, FANCA, WDR43, VPS72, BICDL1, ARSI, KRTAP3-1, TXNIP,
RAB20, DBP, MED17, PCSK7, MAHAC, PANK1, FAM171A1, ENSG00000269476, TRPC1, CLCF1, ENSG00000224614, ENSG00000249773, R3HDM2, ENSG00000271938, TMEM38A, NDFIP1, DNAJC3-DT, DNAI4, STXBP6, KAZALD1, PNRC2, RPS7, PPM1G, DBNL, INSL6,
LINC02831, ZCCHC2, AC128687.2, ENPP1, NOP53, ENSG00000213450, AL118558.3, ENSG00000279613, GNPTG, NREP, MPHOSPH10, PGAP4, SUZ12, HINFP, UNC13D, KIFAP3, TBPL2, MIR3665, SPATA2, STARD6, EFL1, NUDT3, TP53INP2, COX8C, ENSG00000267334,
DNAAF3-AS1, FOXO4, LINC03063, LINC02620, CCDC28A, UBQLN2, PXDNL, LRRC34, NPR3, CCT5, MSANTD4, MBD1, B4GALT4, POLM, TANC1, AC124067.1, AL445645.1, TRIAP1, AL592430.2, ENSG00000275069, LINC02047, RSU1, PAQR3, GBE1, AP001107.3,
ANKRD2, PLAAT4, NFXL1, DCN, LMTK3, PALB2, MIR4795, ENSG00000248925, LINC00113, LINC01707, LOC100533631, CDC23, SERPINF1, SNORD27, ZNF529-AS1, DEDD2, CFAP144, GAD1, MRFAP1, ENSG00000226014, TMEM184B, LOC124907725, TMEM147-AS1, MRPL19, ABCA10,
PSMD14-DT, VIM, MYADM, TMEM86A, IFRD2, ANKRD17, RERG, RNU6-833P, YIPF3, CPNE4, TRMT112, ENSG00000229530, FH, UTRN, ENSG00000258754, TEX2, MSI2, FARS2, ZDHHC16, SAP30L-AS1, EZH1, GDAP1, IL12A-AS1, WDCP, OTX1,
LINC00886, Z93241.1, ACKR2, ENSG00000228432, RBMX, MRPL36, SLC38A9, BTK, WASH3P, RNF157-AS1, TMEM70, RNF32, HDAC5, MYCBP2, CYB561, LRP4-AS1, RPLP0P10, PAWR, EHBP1, AL357127.1, MRPL15, ENSG00000270344, PTRHD1, OSGEPL1, ENSG00000228144,
AC027644.3, CDYL-AS1, ENSG00000270136, PPIP5K2, ENSG00000277782, YAF2, PDE4D-AS1, ENSG00000214289, MIR298, ENSG00000269172, SUPT6H, C2CD2, MIR99AHG, OLA1, ZNF331, SH3GL2, AL132711.1, ENSG00000231170, SESN2, NECTIN2, DOCK7, ENSG00000144785, MAP7, CABIN1, HSD17B2,
ENSG00000272822, FRYL, TJP1, RAB3D, CUTALP, ATP8B3, RAET1E, NPAS3, AC104623.1, TTC7A, MYO5C, SYCE2, NDUFA2, PDE11A, KIFBP, CNST, NDRG3, LINC00670, AC034223.1, ARVCF, ERBB3, LOC124900275, ZNF282, VAMP8, COIL,
ENSG00000226314, ZNF140, ASCC2, ENSG00000268669, ZNF133, AC005786.2, ENSG00000176124, IVL, MRPL17, PPME1, ARV1, ST8SIA1, ACVR2B-AS1, ROCK2, RPL34-DT, DPH6-DT, AC122683.1, ENSG00000270604, CHCHD2, MCFD2, Z99943.1, SNRNP48, EIF3A, AL031710.2, SRM,
ADPRH, UBE2S, P2RX6, SPCS3, MT1E, VWCE, BBS7, MORN4, EMID1, RNA5SP89, LCA5, YTHDC1, TACC2, AC007881.3, ENSG00000239332, SIRPG, ENSG00000223473, LOC105375635, ENSG00000236054, LEP, PGRMC2, PALS2, DENND5B, CHP1, ENSG00000213036,
NMD3, PMPCA, NR1H4, VKORC1L1, PYCR2, RTN4RL2, ZNF638, ENSG00000258828, XDH, ABCD4, TNC, FCF1, PRIM1, ENSG00000250343, GEM, ENSG00000279803, ITGB4, TRA2B, FAM149DP, ZNF442, SKIDA1, HSP90AB1, CLIP4, NKTR, CDK20,
MZT2A, GPR75, UQCC5, HSPD1, CSF2, CENPU, FAM20A, FAM187A, FOXO1, WDR93, METTL25, CHAMP1, MAN2A2, EPCAM, PDZD8, LRRC59, AP1S3, ZFTA, LOC105371773, COG6, NDC1, NUFIP1, NHLRC3, LYSMD2, ZNF512,
MAJIN, SNX3P1X, COG1, COPS3, MT-TS1, SLIT2, SLC25A16, METRNL, ENSG00000231840, FPGT-TNNI3K, CDK7, FHL1P1, ZSCAN16-AS1, LINC02331, TYK2, SOS2, RPL26P8, PSMB9, RC3H2, LMNTD1, AC010319.3, MROH7, AC107294.1, MAP1S, CLIP1,
ZCCHC9, ENSG00000258674, UBA5, FBXO30, USP12, KLHL36, NCAM2, PRKD2, AC126773.6, EPAS1, DYNC1I1, ARPIN, AC004471.1, MAP1LC3B, AL731577.2, RB1, LYPD5, ADD3-AS1, ENSG00000270332, CREB5, CCDC169-SOHLH2, LOC100421842, PGAM5, DNAAF5, SEMA3C,
CTBP2, CENPL, C20orf141, RN7SL211P, PGD, AC117394.2, DNA2, HCST, MMS22L, ENSG00000196295, MIR5087, FBXL8, SLC60A2-DT, SLCO3A1, SLC35G1, MRPS9, GFOD3P, ENTPD3-AS1, CLTA, LLGL2, AL035404.2, PDE4D, ENSG00000283270, AC005785.1, CTDSP1,
CCDC157, AC242426.2, MIR758, ENSG00000261071, ZNRF1, ENSG00000280890, CPEB3, LOC101927609, DOLPP1, EVA1A, FOSL2-AS1, KAT6B, H4C4, RNU6-254P, TOR1AIP1, CDRT15P3, FBXL19-AS1, H2AC11, PTMA, ZBTB21, AC011468.5, LMO4, WDFY3, ENSG00000215096, PLEKHA2,
CASP9, LIN7B, ATF7, CLPTM1, MISFA, MELK, HJURP, PRKAR2A-AS1, RNU6-1157P, AC068675.1, CALCOCO1, KRTAP2-3, DOCK1, AC002310.4, DCTN6-DT, PMF1, LCDR, AKR1C3, ENSG00000229666, ZFHX4, ENSG00000247570, PCED1A, DLAT, ZFAND6, PARN,
KATNA1, TMEM250, VSNL1, ENSG00000280295, NECAP2, ENSG00000267188, BCAS3, RPS4X, PSEN2, THAP4, UBAP2L, KIDINS220, ENSG00000233747, ENSG00000215464, CHPF, AMACR, MTARC1, AL117335.1, PGM2L1, ZNF436-AS1, RBMX2, PLEKHG2, KCTD21, CXCL8, BIN1,
PTGFRN, AL513320.1, KLHDC10, MED10, ENSG00000235050, LCORL, MIR6870, CCN2, HDIP1, SST, CEP164, ZFP36L2, KIF20B, ENSG00000273472, AL354919.2, RPL37, SLC30A6, SIRPB3P, NPY1R, GPR137C, LINC02652, ENSG00000229703, YIPF5, SAV1, GPX8,
ENSG00000228236, QRICH1, FXN, HEBP1, VPS28, ENSG00000224415, HPDL, WDR5B, OLFML2B, PIN1, AL162258.2, FAM219B, POLR3G, LRGUK, AKAIN1, AC009509.2, ATP5F1B, PRDM15, ENSG00000259595, SDR39U1, RN7SL181P, LPIN1, CCNY, KLLN, ENSG00000255050,
FAM86C1P, GRPEL2, GPANK1, NAV3, LINC01852, ADD2, DECR1, GPR107, TFRC, VILL, IFT88, ENSG00000263435, ENSG00000282827, MLLT10, USP4, SMAD6, ELP5, AC011753.2, SSB, CHCHD4, PAPLN, LPGAT1, CCDC159, LINC02936, BRIX1,
ARHGAP42, ENSG00000237436, SNHG21, ENSG00000260352, TMED5, SIGIRR, SPAG7, DHRS7B, INAVA, ENSG00000230695, ENSG00000276116, ANGPTL1, DNAJC19, ENSG00000273341, SCUBE2, SLC20A2, HNF1A-AS1, AURKB, ZDHHC5, CACNB4, ENSG00000279925, NSMAF, MXRA7, AL138831.1, SPRYD7,
USP38, SUFU, ATP8B2, ATXN1L, MN1, CALD1, EXT1, HAAO, AC245014.1, ADAMTS7P4, AC008764.5, LUCAT1, PMS2P4, SLCO4A1, SNORD43, RPS6KL1, BOC, TTLL11, FSTL4, ME3, AC073283.2, SLC4A3, HOMER3, TPM3, SNORA16A,
MYLK, XPO5, LOC124900285, MCCC2, ASNS, KBTBD4, AC097358.2, IRS2, EMC8, CCDC117, RPL5, ENSG00000230091, ALG13, ENSG00000248538, HNRNPDL, ITPRIPL2, TWF2, POLE4P1, ENSG00000241621, HAPSTR1, KHDC1-AS1, YKT6, RAB7B, ENTPD4, ENSG00000150526,
FAIM, RBBP5, LNCTAM34A, CPTP, PHACTR2, PLK2, AC010761.5, AC073389.1, ENSG00000223797, TUBB6, NF2, TMF1, LINC00343, PRDM5, AC011442.1, RANBP1, DDX19B, PAF1, STAG3L4, MAL2, FOXN3, H2BC21, WDHD1, SERTAD2, DCTN2,
PTPRU, AIMP1, PTK2B, BRAF, NDUFB2, ZFAND3-DT, GPC1, SLC16A6, EMD, AP000282.1, IKZF2, NMT2, ERG28, SNORD42B, CASC2, MIA2-AS1, LUZP1, ENSG00000265316, ENSG00000267446, PTPN5, NID1, ENSG00000278130, FLAD1, COTL1, PLAC8,
RHOBTB3, BEND6, PTCH2, PITPNC1, PDE8A, ZFP69B, ORC1, AC022364.1, TFE3, TOMM40L, ENSG00000254638, PSMB8-AS1, SPRYD3, NBPF25P, QPCTL, VPS18, ELP1, SORCS1, AC005332.6, SOAT1, JSRP1, RIOK2, CCNH, DUSP1, IFT56,
AC012306.2, EIF2S3, HIRIP3, G6PD, ASB16-AS1, RBP2, MTX3, SOCS7, TUT1, TEFM, HEXIM2, SH3BP5, HR, GPX1, ENSG00000258404, PSME4, SFR1, LOC124900227, TEDC1, GNB1L, NME1, AC004771.4, C3orf22, KRT80, ENSG00000283263,
ARID3A, ZNF445, HIGD2B, CFAP410, FMN2, LINC00908, RPL9, BCL11B, SLC28A2-AS1, HEMK1, PSMD10, ZNF180, TMEM67, INKA1, ACTN1, KHSRP, HBP1, PRKN, RCN1, ENSG00000255145, CTNNAL1, ARHGEF18, ABL2, WDFY1, ENSG00000254583,
PCNA, STXBP3, HARBI1, ENSG00000282097, ABCA5, GLA, DHPS, ABCA1, ENSG00000259347, PITX2, STX3, ITGB8, RNGTT, ENSG00000273088, ZNF695, PCOLCE2, DHRS4L1, AL356289.1, ENSG00000280186, PLXNC1, GALNT4, ZNF320, ANKRD17-DT, MNS1, ENSG00000272297,
CIAO2B, SLC33A2, MCM3AP-AS1, VWA5A, ENSG00000236278, RNASE7, TMPRSS7, ENSG00000276418, CCDC34, RNF214, DSP-AS1, WDR44, HERC6, DNAJB6, MAMSTR, SSC5D, TOX4, FAP, MLLT6, CKMT2-AS1, BCR, PSORS1C1, DCPH1, KANK1-AS1, MYL12B,
ENSG00000261496, ZNF780A, CARHSP1, TMEM64, BUB1, CMTR2, ENSG00000242602, FKBP4, NME1-NME2, HOMER1, BNC2, AC026124.2, UTP15, PHKG1, ENSG00000246283, SNX8, RPS5P5, SIRT1, RFX5, PEDS1-UBE2V1, LRP6, IL6, KIF13A, ENSG00000256826, LOC105375888,
ENSG00000145391, RHEBL1, ENSG00000233246, LRATD1, NDRG1, ATXN7L3, USP9X, JAKMIP2, LINC00667, NPPB, CHRM3, ENSG00000281501, AXIN1, POMZP3, GPNMB, RNU6-24P, PHF7, JAK3, VHL, RIOX1, DEGS1, ENSG00000236818, ENSG00000244573, MIR190B, ARHGAP11B-DT,
HIVEP2, MIR4288, ENSG00000164053, AC010745.4, ZFP36L1, COX16, DNAAF10, FAAP24, SNX14, LUC7L3, ZNF524, PC, CT75, ENSG00000235944, URM1, GABARAP, LINC02984, ENSG00000283234, MIR4276, PRCP, LTBP3, FBXO15, TOP1MT, CENATAC, UBB,
MIR548AU, ENSG00000253653, ZBED5, CDC123, NHERF2, RPL13AP27, RPS2P13, ENSG00000203546, LOC124906892, RPS24, MAST3, ENSG00000273432, ELK1P1, NRF1, AC005355.1, ITSN2, RPS3A, EFCAB6-DT, NKAIN4, ASPSCR1, ADCY5, PCBP1-AS1, HS1BP3, HHAT, ETV5,
AC009743.1, MED1, ENSG00000232830, SEMA4F, AC011472.3, NHLRC2, AC005225.2, SAP130, RPL28, AMN1-AS1, ULK4, DNAAF4-CCPG1, FBXW2, H2BC17, PRKD1, MDFI, GRHL1, PEX1, TCF7, B3GNT5, OR2L8, PIGN, LINC02889, CPT1A, CPA4,
ENSG00000234699, ENSG00000283590, SARNP, ZNF561, CLEC2L, ADAMTSL4, ARMC1, AFAP1-AS1, MOK, RFFL, AP000864.1, COASY, E2F5, ENSG00000280326, TAF1C, DNAJA2-DT, RASGRP3, TULP4, LOC101928924, CLIC3, PWWP3A, WDR26, MAX, ZDHHC2, TXK,
ADD3, KATNBL1, LY6D, NRIP3, NEK7, IL1R2, YBX1, RN7SL473P, PPIL4, AC022211.1, CCNJL, LOC105372988, ENSG00000227799, CDH26, PTPRZ1, DCAF13, LAMB3, ENSG00000268744, KATNB1, ALOX5AP, SERPINB1, CZIB, TMEM74B, ENSG00000255432, NDUFAF1,
ARMC9, NUP43, RPS4XP3, ETFB, TLR9, TPTE, RGS3, EP300-AS1, SCFD2, LOC646012, SZT2, TMEM147, MST1, CSE1L-DT, PLEKHO1, ENSG00000259675, LSM7, LINC02259, ENSG00000205622, DDRGK1, BIRC7, PSME3IP1, SPSB1, METTL8, ABCB8,
EML2, AC139530.1, PBX2, ENSG00000260714, PMS2, ENSG00000250602, CWC15, RPL23AP79, MIR3165, ATG14, DUSP6, AGPAT3, FRS3, RN7SL216P, CCDC175, KANTR, ENSG00000260018, FAM25BP, AC005736.2, TMED1, ENSG00000232240, MSANTD3, LSM11, AANAT, CDADC1,
RUBCN, MED31, CATSPERE, ENSG00000234784, CCPG1, ENSG00000273291, PRKAB1-AS1, SPOCK3, OGDH, RN7SL553P, MYRIP, ENSG00000271215, PID1, C12orf57, TP53BP1, RTCA, SARS1, TRAPPC4, ENSG00000259775, SPTBN4, PRP4K, ENTPD3, NSMCE1-DT, ENSG00000151327, GALT,
TXNDC9, LINC01572, H2BC4, ZNF800, ENSG00000264193, PALMD, SKA1, SPINK9, AL591623.1, IQCF5, FAM241A, RNU4-20P, COL11A1, TC2N, AC013394.1, PUSL1, PRSS22, ARF3, FBXL6, SV2C, CST3, NDUFV1-DT, DAB1, VPS33B-DT, ENSG00000225695,
TNIK, SNX24, ENSG00000238123, BAK1, MRPL52, SUMO1, ENSG00000234872, RNA5SP204, TMEM219, VSIR, ICAM1, ENSG00000229840, ABR, ENSG00000256100, AC110285.6, MAN1A1, NARS2, SCYL3, AC074212.1, ENSG00000241622, MEAF6, AC067930.1, ZSWIM7, LINC01738, BCAM,
CYB561A3, PGS1, SNAP23, FBXW8, ENSG00000274086, NT5DC2, VARS2, TFPI, ZNF25-DT, AL139412.1, CNNM4, AF279873.3, STEAP2, NIPSNAP2, ELOVL6, CDK5RAP2, ANO9, LINC01564, STX18-AS1, LINC03052, PKD2, NTRAS, DCXR, KLHL32, TSLIG2,
ENSG00000272994, COL8A1, PDLIM1, TSC22D3, CRIP3, C15orf61, ORMDL3, ARL6, EREG, ENSG00000279753, SMARCB1, TDG, GATC, PLCXD2, TTC4, SNHG17, MIRLET7I, RNA5S9, PRAF2, TNRC6B, CEP120, ZNF507, ELL2, GSK3A, SCCPDH,
SNAPC4, FRMD8, CLCNKA, AGXT, CDC20-DT, MORC1, AC012442.1, SOCS4, SETD9, TMEM106C, LRRCC1, SNRPD1, RASSF3, ENSG00000250762, MTFR2, RPS19, EARS2, PPP1R16A, ENSG00000182621, INHBE, MALT1, DNAJC3, ABCA4, IQCC, CLIC4,
DENND2D, FAM13B, CLN5, ENSG00000235911, HDAC4, NUP107, LYPLAL1-DT, SNORD38C, SLC2A1-DT, ENSG00000279306, MYO5B, ZC3H15, LCE2D, ACAP1, SDCBP2-AS1, SLC7A2, SPDYE4, DUS1L, NR2C2AP, ADISSP, DTNA, SBNO1-AS1, DDX23, ANKRD28, STARD3,
MRPL50, ASPH, PDCD2L, MRPS22, NKAPD1, USP37, AC079414.3, SNORD2, AKT2, EGILA, TAOK2, METTL6, RPS6KA4, ZNF213, CEP44, DCXR-DT, PPM1K, ENSG00000259685, IL5, AC107021.2, NPIPB2, TRIM52, MELTF-AS1, KCNJ15, SFXN1,
ENSG00000248717, SPTB, COX6C, YIPF6, ENSG00000224358, PRXL2A, ENSG00000234136, MALAT1, IMP4, AL133247.1, RHBDD3, PDP2, ENSG00000273004, LOC100128770, RN7SL525P, ENSG00000241143, AC012435.3, MVB12A, ENSG00000244239, NDST1, SNORD58B, AC005921.2, ENSG00000178882, MPDZ, TMED9,
ASPHD2, CSNK1G3, BAG3, ENSG00000231228, GAPLINC, RASSF7, ZNF487, PEX5, LCE1B, LTBR, LOC112267969, ANKRD50, BLOC1S1, PRRG2, KXD1, ENSG00000232238, ENSG00000270316, MEF2A, ENSG00000280440, CDKL3, ILF3-DT, ZNF114, GCHFR, PTOV1, CHILL1,
TANGO2, HSPH1, LACTB2-AS1, SH3BGRL2, SLC7A11, KCNJ11, PPP1CB, ENSG00000249898, HSBP1L1, RAD52, PEAK1, AC124861.1, LINC02843, MRPS17, ERMAP, CASP4, ZNF514, OSTC, GLB1, MAFK, ABLIM1, PROS1, AP003119.3, MT-RNR1, ENSG00000279384,
SUSD5, HMGN1P13, OAZ1, PLAG1, ENSG00000263013, DAXX, C1QL4, WASHC5, ZNF652-AS1, LINC02192, AC015912.3, CCL28, LMNB1, FBXL5, ENSG00000263884, COA6-AS1, ZBTB11, BPNT2, PRKCA, MED8, ENSG00000253242, ENSG00000279123, B4GAT1-DT, TJAP1, ENSG00000234509,
ENSG00000232503, SETD6, PTBP3, LOC100419960, ZNF77, RPL7L1P8, RPL23AP5, SHISA4, HMBOX1, GUSB, SMIM10L1, PLB1, ITLN2, LINC01139, CUX1, NDUFAF3, PSMG3-AS1, EGOT, PLA2G4B, MAML3, RABIF, ADAT3, ZSCAN29, ANGEL2, GART,
MBNL2, CERS4, HUWE1, LINC03125, MIR5688, ENSG00000232065, CHAF1B, TCF25, DOCK10, SLC26A9, ENSG00000262099, MT-TN, AJUBA, OLAH, SCAT2, SLC25A5, ENSG00000224786, MCL1, AC011511.3, ODAM, AC010336.1, MGAT5, NSMCE4A, EIF2D, ENSG00000224836,
HIGD2A, NCOA5, ZDHHC13, AL117350.1, ZNF821, EFHC1, ENSG00000271380, AL132719.1, INO80, EIF3K, ENSG00000228667, FBLL1, SPESP1, C2orf76, GATAD1, AC026458.2, NXNL2, AHR, AC002470.1, LINC03140, CCNQ, EPB41L1, ENSG00000231034, FANCE, PSKH2,
RNF207, ENSG00000225398, RRAS, PRORP, ELMOD1, ENSG00000266955, CCDC142, NUDT6, KIF13B, RBPMS-AS1, LFNG, MAGEF1, KIF12, SEZ6, DPYD-AS2, RNF185, CLEC1A, LINC01273, PLXDC1, AL139317.3, HEATR5A-DT, NRP2, SDF2, PACSIN2, LEF1,
RN7SKP175, H1-1, C8G, ID1, E2F3, TOP6BL, CMPK1, ENSG00000260093, ATP5PO, ENSG00000281039, ENSG00000256372, TRIB1, ENSG00000275630, AL133304.1, SIM2, MAPKAPK5, ENSG00000257953, LSM14B, ENSG00000279446, AC021818.1, ZNF432, NUMA1, MPV17, ZC3H10, CACNA2D1,
ENSG00000279879, ZNF793-AS1, AC100793.2, SCN5A, CNOT6, AC067750.1, NDUFB1, JPT2, SNX19, PIH1D1, ENSG00000228015, NSMCE3, IK, GSS, FAM117A, MIR211, MRPL45, EMC10, THUMPD1, FBLN1, CCDC124, DCAF8, OS9, SEC24B, ENSG00000234332,
STX16, DBF4, SENP2, SATB1, BRPF1, IZUMO4, BIRC3, KIF26B-AS1, MRPL30, IL13RA1, POLR2K, ENSG00000255508, DCAF7, IRF6, PPP2R3C, SERPINB13, PDXK, STT3A, OSCP1, MT-TQ, SNRPCP8, NT5E, ARPP19, ZNF699, ARRDC3,
TNFSF13, STK24, SOX6, ZFP91, PAN3, POLE3, PRDM8, LOC105370921, STAB1, ENSG00000270811, STRBP, L3HYPDH, BRMS1, MAP4K1, MAB21L3, SPTLC1P1, ZFX-AS1, EIF4B, ZFX, METAP1, HOXB13, GNRHR2, POLA1, SYT14, YBEY,
AL355803.1, KRT86, ZNF749, IRF2BP2, ENSG00000279507, RAPH1, LOC102724087, ZBTB1, ENSG00000270750, NARF, YBX3, ELMOD2, IGF2BP3, PKP4, TAF9, NEK8, LOC105370969, AL031665.2, CLPP, ETS2, ZNF37BP, GPR75-ASB3, AHI1, ZBTB16, MROH8,
TM4SF4, ENSG00000262879, ENSG00000218976, BASP1, CEP162, MOCS1, NMI, ENSG00000227398, ASNSP3, RABEP2, WTAP, IMPA1, GOLGA7, RAD23B, ARHGEF9, CIDECP1, DCAF8-DT, ELOC, PSMB6, RAC3, AP000432.1, G2E3, DHCR7-DT, KLHL33, C1GALT1,
ZNF436, CTSD, MPC2, HMMR, MSC-AS1, SLC35F2, THAP8, ENSG00000227038, ZNF670, ANKRD11, ENSG00000246323, NUBP1, SH3D19, NAA38, WASF2, CTNS, RPS6KB2, RAB3IP-DT, DYRK1B, NENF, DACT3-AS1, AC021736.1, WWTR1-AS1, LMO7-AS1, PDXP-DT,
ENSG00000261886, C10orf88, FMO4, RPL12, MECP2, MIR4664, ENSG00000252139, CELF1, RNU5D-1, ENSG00000272170, GRHPR, RBBP6, ENSG00000260674, ENSG00000274500, ISCU, LOC730098, ISY1, SAP30BP, ENSG00000227702, YOD1, CAPN2, LMAN1, OR2AQ1P, TMEM145, PDLIM5,
FOLR1, TMEM126B, ENSG00000225975, ENSG00000240790, AC068418.1, ENSG00000283563, AC083880.1, DAB2IP, SLC9A5, ALKBH7, AC016405.2, RPL10, DDX39B-AS1, UBE2I, HS3ST1, TRMT61B, IVNS1ABP, ENKUR, ZBTB49, LOC101928450, LINC01495, FABP3, ZNF71, ANLN, ENSG00000280744,
NUP85, C12orf75, MTF2, SMPDL3A, SUB1
